Organism: Bos taurus
Source: Gene Ontology annotations
Aspect: biological process
Evidence codes: IEA electronic annotation

Genes annotated directly (1):
- HID1 (HID1 domain containing): involved in, IEA

GO term: dense core granule biogenesis
A cellular process that results in the biosynthesis of constituent macromolecules, assembly, and arrangement of constituent parts of a dense core granule. Includes biosynthesis of constituent macromolecules, and those macromolecular modifications that are involved in synthesis or assembly of the dense core granule.
Identifier: GO:0061110
Parent terms: is a cellular component biogenesis
